Organism: Caenorhabditis elegans
Source: Alliance of Genome Resources disease annotations
Evidence codes: IEA electronic annotation; IMP mutant phenotype

Associated genes (2):
- chd-1 (Chromodomain-helicase-DNA-binding protein 1): implicated via orthology, IEA based on Chd2 (Mmu)
- chd-7 (Chromodomain and Helicase Domain protein): implicated, IMP (tm6139) PMID:35394881; IMP (gk290) PMID:33900016 | implicated via orthology, IEA based on CHD7 (Hsa), Chd7 (Mmu), kis (Dme)

Disease: CHARGE syndrome
A syndrome that is characterized by a pattern of congenital anomalies including choanal atresia and malformations of the heart, inner ear, and retina.
Identifier: DOID:0050834
Synonyms: CHARGE association; CHARGE Association--Coloboma, Heart Anomaly, Choanal Atresia, Retardation, Genital and Ear Anomalies; CHARGE Associations; CHARGE Syndromes; CHD7-RELATED CHARGE SYNDROME; familial CHARGE syndrome
Parent terms: is a syndrome; is a Multiple Abnormalities
